# PMC3102668-pone.0019774.s020.xls-LR Vs LT Prenatal-Up-Human Gene

Organism: Homo sapiens
Source: Enrichr library Rummagene signatures
Set type: gene sets mined from supplementary tables of open-access papers
Resource: https://rummagene.com/

Labelled up (124):
- TPRKB (TP53RK binding protein)
- LSM6 (LSM6 homolog, U6 small nuclear RNA and mRNA degradation associated)
- GSN (gelsolin)
- CELF2 (CUGBP Elav-like family member 2)
- PROCR (protein C receptor)
- UBA3 (ubiquitin like modifier activating enzyme 3)
- SUMO2 (small ubiquitin like modifier 2)
- VPS72 (vacuolar protein sorting 72 homolog)
- FANCG (FA complementation group G)
- UBE2L5 (ubiquitin conjugating enzyme E2 L5)
- TGIF1 (TGFB induced factor homeobox 1)
- PLXNB1 (plexin B1)
- COG8 (component of oligomeric golgi complex 8)
- CDC123 (cell division cycle 123)
- RING1 (ring finger protein 1)
- MED30 (mediator complex subunit 30)
- PCYT2 (phosphate cytidylyltransferase 2, ethanolamine)
- CD14 (CD14 molecule)
- EIF2B5 (eukaryotic translation initiation factor 2B subunit epsilon)
- PABPC4 (poly(A) binding protein cytoplasmic 4)
- PITPNB (phosphatidylinositol transfer protein beta)
- NAA38 (N-alpha-acetyltransferase 38, NatC auxiliary subunit)
- TSPAN7 (tetraspanin 7)
- DECR2 (2,4-dienoyl-CoA reductase 2)
- CDO1 (cysteine dioxygenase type 1)
- PAOX (polyamine oxidase)
- SLC19A1 (solute carrier family 19 member 1)
- ZNF219 (zinc finger protein 219)
- FLNB (filamin B)
- PIGU (phosphatidylinositol glycan anchor biosynthesis class U)
- HSD3B2 (hydroxy-delta-5-steroid dehydrogenase, 3 beta- and steroid delta-isomerase 2)
- OSBPL2 (oxysterol binding protein like 2)
- SUGP1 (SURP and G-patch domain containing 1)
- SHISA5 (shisa family member 5)
- EXOSC5 (exosome component 5)
- CDKN3 (cyclin dependent kinase inhibitor 3)
- GPRC5A (G protein-coupled receptor class C group 5 member A)
- XPNPEP1 (X-prolyl aminopeptidase 1)
- MAN1B1 (mannosidase alpha class 1B member 1)
- MEN1 (menin 1)
- COL6A1 (collagen type VI alpha 1 chain)
- PHKA2 (phosphorylase kinase regulatory subunit alpha 2)
- PDCD2 (programmed cell death 2)
- HNRNPUL1 (heterogeneous nuclear ribonucleoprotein U like 1)
- NDUFA10 (NADH:ubiquinone oxidoreductase subunit A10)
- HMGB2 (high mobility group box 2)
- KPTN (kaptin, actin binding protein)
- RSRC1 (arginine and serine rich coiled-coil 1)
- NAPRT (nicotinate phosphoribosyltransferase)
- ARV1 (ARV1 fatty acid homeostasis modulator)
- PDLIM7 (PDZ and LIM domain 7)
- DBN1 (drebrin 1)
- SAP30 (Sin3A associated protein 30)
- BLZF1 (basic leucine zipper nuclear factor 1)
- TIMM22 (translocase of inner mitochondrial membrane 22)
- PRDX5 (peroxiredoxin 5)
- ATP6V1G1 (ATPase H+ transporting V1 subunit G1)
- PAPOLA (poly(A) polymerase alpha)
- ECI2 (enoyl-CoA delta isomerase 2)
- ARRB1 (arrestin beta 1)
- PEMT (phosphatidylethanolamine N-methyltransferase)
- BCL2L15 (BCL2 like 15)
- RANGAP1 (Ran GTPase activating protein 1)
- POMP (proteasome maturation protein)
- TRUB2 (TruB pseudouridine synthase family member 2)
- WDR83 (WD repeat domain 83)
- CMTM7 (CKLF like MARVEL transmembrane domain containing 7)
- PTGR1 (prostaglandin reductase 1)
- SQLE (squalene epoxidase)
- PDHB (pyruvate dehydrogenase E1 subunit beta)
- UBN1 (ubinuclein 1)
- COQ6 (coenzyme Q6, monooxygenase)
- WRNIP1 (WRN helicase interacting protein 1)
- ACAD8 (acyl-CoA dehydrogenase family member 8)
- MTARC2 (mitochondrial amidoxime reducing component 2)
- GMPR2 (guanosine monophosphate reductase 2)
- TIMM50 (translocase of inner mitochondrial membrane 50)
- GADD45G (growth arrest and DNA damage inducible gamma)
- NME6 (NME/NM23 nucleoside diphosphate kinase 6)
- DNAJB6 (DnaJ heat shock protein family (Hsp40) member B6)
- UBE2J2 (ubiquitin conjugating enzyme E2 J2)
- SNRNP35 (small nuclear ribonucleoprotein U11/U12 subunit 35)
- OGDH (oxoglutarate dehydrogenase)
- GBF1 (golgi brefeldin A resistant guanine nucleotide exchange factor 1)
- PREB (prolactin regulatory element binding)
- IFNGR1 (interferon gamma receptor 1)
- SLC33A2 (solute carrier family 33 member 2)
- PSMD4 (proteasome 26S subunit ubiquitin receptor, non-ATPase 4)
- IGFBP6 (insulin like growth factor binding protein 6)
- SCAP (SREBF chaperone)
- CDKN2C (cyclin dependent kinase inhibitor 2C)
- PAIP1 (poly(A) binding protein interacting protein 1)
- TRAK1 (trafficking kinesin protein 1)
- MSMO1 (methylsterol monooxygenase 1)
- OAZ3 (ornithine decarboxylase antizyme 3)
- UBE2L3 (ubiquitin conjugating enzyme E2 L3)
- FARSB (phenylalanyl-tRNA synthetase subunit beta)
- CAPZB (capping actin protein of muscle Z-line subunit beta)
- EIF4H (eukaryotic translation initiation factor 4H)
- ATP5IF1 (ATP synthase inhibitory factor subunit 1)
- MTHFD2 (methylenetetrahydrofolate dehydrogenase (NADP+ dependent) 2, methenyltetrahydrofolate cyclohydrolase)
- IAH1 (isoamyl acetate hydrolyzing esterase 1 (putative))
- NME3 (NME/NM23 nucleoside diphosphate kinase 3)
- TBCB (tubulin folding cofactor B)
- MRPL32 (mitochondrial ribosomal protein L32)
- SON (SON DNA and RNA binding protein)
- HSD3B1 (hydroxy-delta-5-steroid dehydrogenase, 3 beta- and steroid delta-isomerase 1)
- POFUT1 (protein O-fucosyltransferase 1)
- PLCD4 (phospholipase C delta 4)
- SCD (stearoyl-CoA desaturase)
- HDLBP (high density lipoprotein binding protein)
- RBCK1 (RANBP2-type and C3HC4-type zinc finger containing 1)
- CYTH2 (cytohesin 2)
- RAMP2 (receptor activity modifying protein 2)
- SLC25A12 (solute carrier family 25 member 12)
- PPOX (protoporphyrinogen oxidase)
- IRF2BP1 (interferon regulatory factor 2 binding protein 1)
- NDUFAB1 (NADH:ubiquinone oxidoreductase subunit AB1)
- TXN2 (thioredoxin 2)
- FADS3 (fatty acid desaturase 3)
- RARRES1 (retinoic acid receptor responder 1)
- ING3 (inhibitor of growth family member 3)
- SCYL3 (SCY1 like pseudokinase 3)
- NDUFV2 (NADH:ubiquinone oxidoreductase core subunit V2)

Study: PMC3102668
